Phenotype: Elevated circulating phytanic acid concentration
Species: Homo sapiens
Database: Human Phenotype Ontology gene annotations
Description: An abnormal elevation of phytanic acid.
Identifier: HP:0010571
Synonyms: Elevated level of phytanic acid; Elevated levels of phytanic acid
Parent terms: is a Abnormal circulating phytanic acid concentration

Genes with this phenotype in their diseases (16):
- AMACR (alpha-methylacyl-CoA racemase): alpha-methylacyl-CoA racemase deficiency (OMIM:614307, 3/3)
- PEX19 (peroxisomal biogenesis factor 19): Infantile Refsum disease (ORPHA:772, very frequent)
- PEX5 (peroxisomal biogenesis factor 5): Infantile Refsum disease (ORPHA:772, very frequent)
- PEX13 (peroxisomal biogenesis factor 13): Infantile Refsum disease (ORPHA:772, very frequent)
- PEX7 (peroxisomal biogenesis factor 7): peroxisome biogenesis disorder 9B (OMIM:614879, 1/1); adult Refsum disease (OMIM:266500); rhizomelic chondrodysplasia punctata type 1 (OMIM:215100)
- PEX10 (peroxisomal biogenesis factor 10): Infantile Refsum disease (ORPHA:772, very frequent); peroxisome biogenesis disorder 6B (OMIM:614871, 4/4)
- PEX16 (peroxisomal biogenesis factor 16): Infantile Refsum disease (ORPHA:772, very frequent); peroxisome biogenesis disorder 8B (OMIM:614877, 6/6)
- PEX1 (peroxisomal biogenesis factor 1): Infantile Refsum disease (ORPHA:772, very frequent)
- PEX6 (peroxisomal biogenesis factor 6): Infantile Refsum disease (ORPHA:772, very frequent)
- PEX12 (peroxisomal biogenesis factor 12): Infantile Refsum disease (ORPHA:772, very frequent); peroxisome biogenesis disorder type 3B (OMIM:266510, 1/1)
- PEX2 (peroxisomal biogenesis factor 2): Infantile Refsum disease (ORPHA:772, very frequent); peroxisome biogenesis disorder 5A (Zellweger) (OMIM:614866, 1/4); peroxisome biogenesis disorder 5B (OMIM:614867)
- PEX14 (peroxisomal biogenesis factor 14): Infantile Refsum disease (ORPHA:772, very frequent)
- PEX3 (peroxisomal biogenesis factor 3): Infantile Refsum disease (ORPHA:772, very frequent)
- PEX26 (peroxisomal biogenesis factor 26): Infantile Refsum disease (ORPHA:772, very frequent)
- PHYH (phytanoyl-CoA 2-hydroxylase): adult Refsum disease (OMIM:266500)
- PEX11B (peroxisomal biogenesis factor 11 beta): Infantile Refsum disease (ORPHA:772, very frequent)
